Gene set: MP_LIPODYSTROPHY
Species: Mus musculus
Database: MSigDB 2026.2.Mm, Mammalian Phenotype Ontology
Description: abnormal or degenerative conditions of the body's adipose tissue resulting in bodily or focal loss and the appearance of redistribution of fat tissue; adipose tissue loss may be total, partial, or localized
Exact source: MP:0011174

Members (11):
- Agpat2 (1-acylglycerol-3-phosphate O-acyltransferase 2)
- Ap1s2 (adaptor-related protein complex 1, sigma 2 subunit)
- Bscl2 (BSCL2 lipid droplet biogenesis associated, seipin)
- Bub1b (BUB1B, mitotic checkpoint serine/threonine kinase)
- Cavin3 (caveolae associated 3)
- Pck1 (phosphoenolpyruvate carboxykinase 1, cytosolic)
- Pik3r1 (phosphoinositide-3-kinase regulatory subunit 1)
- Pparg (peroxisome proliferator activated receptor gamma)
- Reep1 (receptor accessory protein 1)
- Sh3pxd2b (SH3 and PX domains 2B)
- Trib1 (tribbles pseudokinase 1)
